GO term: female gonad development
Species: Bos taurus
Database: Gene Ontology annotations
Description: The process whose specific outcome is the progression of the female gonad over time, from its formation to the mature structure.
Identifier: GO:0008585
Parent terms: is a gonad development; part of development of primary female sexual characteristics
Child terms with annotated genes: ovarian follicle development (18); ovulation from ovarian follicle (1); ovarian follicle atresia (1); luteinization (4)
Aspect: biological process
Evidence codes: IBA biological aspect of ancestor; IEA electronic annotation; ISS sequence or structural similarity

Genes annotated directly (3):
- CYP19A1 (cytochrome P450 family 19 subfamily A member 1): involved in, IBA
- NR2F2 (nuclear receptor subfamily 2 group F member 2): involved in, ISS
- NR5A1 (nuclear receptor subfamily 5 group A member 1): involved in, ISS; IEA

Genes annotated directly: involved in, IEA (5):
CCDC182, COL9A3, NUP107, QSOX2, ZFP42

Further genes annotated to more specific terms (23):
AMH, ANG, BMPR1B, CEBPB, EIF2B2, EIF2B4, EIF2B5, FOXL2, FSHB, FSHR, HYAL3, INHBA, KIT, LHB, LHCGR, LOC100126230, NPPC, NRIP1, PTGS2, PTPRN, SOD1, STAT5A, STAT5B
